# adenosylhomocysteinase activity

Organism: Candidozyma auris
Source: Gene Ontology annotations
Aspect: molecular function
Evidence codes: IEA electronic annotation

Catalysis of the reaction: S-adenosyl-L-homocysteine + H2O = adenosine + L-homocysteine.

Genes annotated directly (1):
- CJI97_004415: enables, IEA

Identifier: GO:0004013
Parent terms: is a hydrolase activity, acting on carbon-sulfur bonds
